# tissue remodeling

Organism: Macaca mulatta
Source: Gene Ontology annotations
Aspect: biological process
Evidence codes: IBA biological aspect of ancestor; IEA electronic annotation

The reorganization or renovation of existing tissues. This process can either change the characteristics of a tissue such as in blood vessel remodeling, or result in the dynamic equilibrium of a tissue such as in bone remodeling.

Genes annotated directly (2):
- MMP2 (matrix metallopeptidase 2): involved in, IBA
- TIE1 (tyrosine kinase with immunoglobulin like and EGF like domains 1): involved in, IEA

Further genes annotated to more specific terms (35):
- PTK2B (protein tyrosine kinase 2 beta)
- GPR55 (G protein-coupled receptor 55)
- ELF3 (E74 like ETS transcription factor 3)
- NFKB1 (nuclear factor kappa B subunit 1)
- PTH1R (parathyroid hormone 1 receptor)
- EPHA2 (EPH receptor A2)
- TRAF6 (TNF receptor associated factor 6)
- ELN (elastin)
- LGR4 (leucine rich repeat containing G protein-coupled receptor 4)
- NPPC (natriuretic peptide C)
- NPR2 (natriuretic peptide receptor 2)
- PRKACA (protein kinase cAMP-activated catalytic subunit alpha)
- RSPO3 (R-spondin 3)
- SRC (SRC proto-oncogene, non-receptor tyrosine kinase)
- BMPR2 (bone morphogenetic protein receptor type 2)
- NOTCH2 (notch receptor 2)
- PTH (parathyroid hormone)
- EFNA2 (ephrin A2)
- HTR1B (5-hydroxytryptamine receptor 1B)
- GJA1 (gap junction protein alpha 1)
- RBPJ (recombination signal binding protein for immunoglobulin kappa J region)
- F2R (coagulation factor II thrombin receptor)
- TPP1 (tripeptidyl peptidase 1)
- SPP2 (secreted phosphoprotein 2)
- RAB3D (RAB3D, member RAS oncogene family)
- HIF1A (hypoxia inducible factor 1 subunit alpha)
- ACP5 (acid phosphatase 5, tartrate resistant)
- EPAS1 (endothelial PAS domain protein 1)
- DLL4 (delta like canonical Notch ligand 4)
- PTN (pleiotrophin)
- CCR2 (C-C motif chemokine receptor 2)
- TNFSF11 (TNF superfamily member 11)
- NOL3 (nucleolar protein 3)
- EDNRA (endothelin receptor type A)
- ACVRL1 (activin A receptor like type 1)

Identifier: GO:0048771
Synonyms: tissue remodelling
Parent terms: is a multicellular organismal process
Child terms with annotated genes: blood vessel remodeling (12); bone remodeling (19); mammary gland involution (2); connective tissue replacement (2)
